Organism: Homo sapiens
Source: DGIdb

Targets (26):
- CACNA1A (calcium voltage-gated channel subunit alpha1 A): modulator; ChEMBL
- CACNA1B (calcium voltage-gated channel subunit alpha1 B): modulator; ChEMBL
- CACNA1C (calcium voltage-gated channel subunit alpha1 C): modulator; ChEMBL
- CACNA1D (calcium voltage-gated channel subunit alpha1 D): modulator; ChEMBL
- CACNA1E (calcium voltage-gated channel subunit alpha1 E): modulator; ChEMBL
- CACNA1F (calcium voltage-gated channel subunit alpha1 F): modulator; ChEMBL
- CACNA1G (calcium voltage-gated channel subunit alpha1 G): modulator; ChEMBL
- CACNA1H (calcium voltage-gated channel subunit alpha1 H): modulator; ChEMBL
- CACNA1I (calcium voltage-gated channel subunit alpha1 I): modulator; ChEMBL
- CACNA1S (calcium voltage-gated channel subunit alpha1 S): modulator; ChEMBL
- CACNA2D1 (calcium voltage-gated channel auxiliary subunit alpha2delta 1): modulator; ChEMBL, TTD
- CACNA2D2 (calcium voltage-gated channel auxiliary subunit alpha2delta 2): modulator; ChEMBL
- CACNA2D3 (calcium voltage-gated channel auxiliary subunit alpha2delta 3): modulator; ChEMBL
- CACNA2D4 (calcium voltage-gated channel auxiliary subunit alpha2delta 4): modulator; ChEMBL
- CACNB1 (calcium voltage-gated channel auxiliary subunit beta 1): modulator; ChEMBL
- CACNB2 (calcium voltage-gated channel auxiliary subunit beta 2): modulator; ChEMBL
- CACNB3 (calcium voltage-gated channel auxiliary subunit beta 3): modulator; ChEMBL
- CACNB4 (calcium voltage-gated channel auxiliary subunit beta 4): modulator; ChEMBL
- CACNG1 (calcium voltage-gated channel auxiliary subunit gamma 1): modulator; ChEMBL
- CACNG2 (calcium voltage-gated channel auxiliary subunit gamma 2): modulator; ChEMBL
- CACNG3 (calcium voltage-gated channel auxiliary subunit gamma 3): modulator; ChEMBL
- CACNG4 (calcium voltage-gated channel auxiliary subunit gamma 4): modulator; ChEMBL
- CACNG5 (calcium voltage-gated channel auxiliary subunit gamma 5): modulator; ChEMBL
- CACNG6 (calcium voltage-gated channel auxiliary subunit gamma 6): modulator; ChEMBL
- CACNG7 (calcium voltage-gated channel auxiliary subunit gamma 7): modulator; ChEMBL
- CACNG8 (calcium voltage-gated channel auxiliary subunit gamma 8): modulator; ChEMBL

Compound: IMAGABALIN
